Organism: Homo sapiens
Source: Harmonizome dataset MotifMap Predicted Transcription Factor Targets
Set type: transcription factor
Association: target gene-transcription factor associations predicted using known transcription factor binding site motifs
Measurement: association by computational motif search

Genes (114):
- SNORA37 (small nucleolar RNA, H/ACA box 37)
- PRDM1 (PR/SET domain 1)
- ASPA (aspartoacylase)
- CSF1R (colony stimulating factor 1 receptor)
- MIR5193 (microRNA 5193)
- LEFTY2 (left-right determination factor 2)
- EML2 (EMAP like 2)
- FCN3 (ficolin 3)
- RELT (RELT TNF receptor)
- MTUS2 (microtubule associated scaffold protein 2)
- TNNC1 (troponin C1, slow skeletal and cardiac type)
- L1CAM (L1 cell adhesion molecule)
- BRPF3 (bromodomain and PHD finger containing 3)
- CCDC102A (coiled-coil domain containing 102A)
- CORO1A (coronin 1A)
- FDX2 (ferredoxin 2)
- CDK16 (cyclin dependent kinase 16)
- TPM2 (tropomyosin 2)
- ANKRD13B (ankyrin repeat domain 13B)
- DNAI1 (dynein axonemal intermediate chain 1)
- SEPTIN1 (septin 1)
- RYR1 (ryanodine receptor 1)
- TTLL9 (tubulin tyrosine ligase like 9)
- DDX41 (DEAD-box helicase 41)
- RREB1 (ras responsive element binding protein 1)
- FAM170A (family with sequence similarity 170 member A)
- PAPLN (papilin, proteoglycan like sulfated glycoprotein)
- ATXN2L (ataxin 2 like)
- EFNB3 (ephrin B3)
- PRDM16 (PR/SET domain 16)
- ETFDH (electron transfer flavoprotein dehydrogenase)
- RAB11FIP4 (RAB11 family interacting protein 4)
- NOP2 (NOP2 nucleolar protein)
- ZBTB40 (zinc finger and BTB domain containing 40)
- GOLGA4 (golgin A4)
- USP37 (ubiquitin specific peptidase 37)
- CHD3 (chromodomain helicase DNA binding protein 3)
- APOC3 (apolipoprotein C3)
- DNASE1L2 (deoxyribonuclease 1 like 2)
- MAN2A2 (mannosidase alpha class 2A member 2)
- C19orf73 (chromosome 19 open reading frame 73)
- CALHM2 (calcium homeostasis modulator family member 2)
- CDK18 (cyclin dependent kinase 18)
- RBMX (RNA binding motif protein X-linked)
- WDR7 (WD repeat domain 7)
- REST (RE1 silencing transcription factor)
- EEF1AKMT3 (EEF1A lysine methyltransferase 3)
- STK11 (serine/threonine kinase 11)
- LRP1 (LDL receptor related protein 1)
- PDZK1 (PDZ domain containing 1)
- NR4A2 (nuclear receptor subfamily 4 group A member 2)
- WRAP53 (WD repeat containing antisense to TP53)
- CFB (complement factor B)
- IL2RG (interleukin 2 receptor subunit gamma)
- PRKCD (protein kinase C delta)
- FHDC1 (FH2 domain containing 1)
- RTP3 (receptor transporter protein 3)
- VARS1 (valyl-tRNA synthetase 1)
- ACP4 (acid phosphatase 4)
- BANF2 (BANF family member 2)
- CDH11 (cadherin 11)
- PAX7 (paired box 7)
- LGALS2 (galectin 2)
- PAK4 (p21 (RAC1) activated kinase 4)
- CCDC88B (coiled-coil and HOOK domain protein 88B)
- SEC24C (SEC24 homolog C, COPII component)
- EPHB6 (EPH receptor B6)
- TBC1D22A (TBC1 domain family member 22A)
- SKIC2 (SKI2 subunit of superkiller complex)
- YPEL3 (yippee like 3)
- SYT14 (synaptotagmin 14)
- N4BP2 (NEDD4 binding protein 2)
- LTBR (lymphotoxin beta receptor)
- TSSK4 (testis specific serine kinase 4)
- SPEG (striated muscle enriched protein kinase)
- ADAMTS19 (ADAM metallopeptidase with thrombospondin type 1 motif 19)
- STK32B (serine/threonine kinase 32B)
- SYNGR4 (synaptogyrin 4)
- PISRT1 (PISRT1 lncRNA)
- PLPPR1 (phospholipid phosphatase related 1)
- HOXD3 (homeobox D3)
- PHACTR2 (phosphatase and actin regulator 2)
- GBF1 (golgi brefeldin A resistant guanine nucleotide exchange factor 1)
- NR2F2 (nuclear receptor subfamily 2 group F member 2)
- PLPPR2 (phospholipid phosphatase related 2)
- XKR7 (XK related 7)
- SP9 (Sp9 transcription factor)
- SMYD5 (SMYD family member 5)
- ARHGAP45 (Rho GTPase activating protein 45)
- MYO1C (myosin IC)
- LINC02898 (long independently transcribed non-coding RNA 2898)
- SLC25A25 (solute carrier family 25 member 25)
- MIR3193 (microRNA 3193)
- ESRRA (estrogen related receptor alpha)
- POU5F1 (POU class 5 homeobox 1)
- TXNRD2 (thioredoxin reductase 2)
- FOXS1 (forkhead box S1)
- RBM24 (RNA binding motif protein 24)
- MDK (midkine)
- BMP8A (bone morphogenetic protein 8a)
- PDE4A (phosphodiesterase 4A)
- KALRN (kalirin RhoGEF kinase)
- ILF3 (interleukin enhancer binding factor 3)
- PPM1G (protein phosphatase, Mg2+/Mn2+ dependent 1G)
- LY6G5B (lymphocyte antigen 6 family member G5B)
- ACBD4 (acyl-CoA binding domain containing 4)
- ATOSB (atos homolog B)
- SHFL (shiftless antiviral inhibitor of ribosomal frameshifting)
- NOL7 (nucleolar protein 7)
- KLF15 (KLF transcription factor 15)
- FGF14-AS2 (FGF14 antisense RNA 2)
- MRPL4 (mitochondrial ribosomal protein L4)
- PRRX2 (paired related homeobox 2)
- NTRK3-AS1 (NTRK3 antisense RNA 1)

Set: PPAR, HNF-4, COUP, RAR
